# multiple spine synapse organization, single dendrite

Organism: Mus musculus
Source: Gene Ontology annotations
Aspect: biological process
Evidence codes: IMP mutant phenotype

A process that is carried out at the cellular level which results in the assembly, arrangement of constituent parts, or disassembly of a synapse between a multiple synapse bouton and a single dendrite.

Genes annotated directly (1):
- Cx3cr1 (C-X3-C motif chemokine receptor 1): involved in, IMP PMID:24487234

Identifier: GO:0150090
Parent terms: is a multiple spine synapse organization
